Pathway: Huntington disease
Species: Mus musculus
Database: PANTHER Pathway, Enrichment Map gene sets
Identifier: P00029
Note: members projected from human orthologs

Genes (91):
Grin2b, Rhoq, Htt, Capns1, Dnai2, Map2k7, Gapdhs, Casp3, Dync1li2, Arpc5, Ap2a1, Tubb3, Dynll2, Hip1r, Kalrn, Arpc1b, Cltb, Tubb1, Mapk9, Tubb4b, Rac1, Dync1h1, Dnah5, Dync1i2, Dync2h1,
Grik5, Capns2, Trp73, Dnal4, Capn9, Acta2, Fos, Capn1, Taf4, Capn3, Crebbp, Hap1, Grik4, Grik2, Hip1, Dynll1, Grik1, Trp63, Grik3, Dctn1, Tbp, Arpc1a, Dync1i1, Ift57, Bdnf,
Tubb2b, Tubb5, Sp1, Cyfip2, Rhog, Dnah3, Trp53, Actb, Acta1, Actbl2, Capn6, Tubb2a, Ep300, Dync1li1, Grin1, Map3k10, Capn11, Cyfip1, Arpc5l, Map2k4, Casp8, Capn10, Rac2, Tubb6, Actr2,
Actg1, Apaf1, Dlg4, Ap2a2, Capn7, Grin2a, Dnah8, Cyc1, Actc1, Tubb4a, Grin2c, Jun, Grin2d, Rhoj, Capn2, Capn5
